Organism: Homo sapiens
Source: DSigDB
Evidence: kinase inhibitor profiling, Roche panel

Targets (1):
- WEE1 (WEE1 G2 checkpoint kinase): Ki 7.94328 nM

Compound: Kinome_2938
